Gene list: Congenital Arteriovenous Malformation
Species: Homo sapiens
Database: Enrichr library GeDiPNet 2023
Set type: genes associated with a disease
Resource: http://gedipnet.bicnirrh.res.in/

Genes (42):
ADAMTS3 AKT1 ARHGAP31 ARL6IP6 BRCA1 BRCA2 BRIP1 CBS CCBE1 DLL4 DOCK6 EOGT ERCC4 FANCA FANCB FANCC FANCD2 FANCE FANCF FANCG FANCI FANCL FANCM FAT4 GNAQ
GUSB MAD2L2 MNX1 NOTCH1 PALB2 PIK3CA PTEN RAD51 RAD51C RASA1 RBPJ RFWD3 SLX4 TEK UBE2T VHL XRCC2
